clathrin-coated pit
Mus musculus, Gene Ontology annotations

A part of the endomembrane system in the form of an invagination of a membrane upon which a clathrin coat forms, and that can be converted by vesicle budding into a clathrin-coated vesicle. Coated pits form on the plasma membrane, where they are involved in receptor-mediated selective transport of many proteins and other macromolecules across the cell membrane, in the trans-Golgi network, and on some endosomes.

Identifier: GO:0005905
Synonyms: coated pit
Parent terms: is a membrane; part of endomembrane system
Child terms with annotated genes: clathrin coat of coated pit (20)
Aspect: cellular component
Evidence codes: IBA biological aspect of ancestor; IDA direct assay; IEA electronic annotation; ISO sequence orthology; ISS sequence or structural similarity

Genes annotated directly (28):
- Aak1 (AP2 associated kinase 1): located in, ISS; IEA
- Adcy8 (adenylate cyclase 8): located in, ISS; ISO
- Bmpr2 (bone morphogenetic protein receptor type 2): is active in, IDA (part of plasma membrane) PMID:16923969
- Ccdc32 (coiled-coil domain containing 32): located in, ISO | part of, ISS
- Cltc (clathrin heavy chain): located in, IDA PMID:26437238
- Cubn (cubilin): located in, IDA (part of endodermal cell; part of primitive endoderm) PMID:15616221; ISO; IEA
- Dab2 (disabled 2, mitogen-responsive phosphoprotein): is active in, IBA | located in, IEA; ISO
- Dnm1l (dynamin 1-like): colocalizes with, IEA | located in, IEA; ISO
- Dnm2 (dynamin 2): located in, IDA PMID:26437238; ISS; IEA; ISO
- Epn3 (epsin 3): located in, IDA (part of parietal cell; part of stomach) PMID:21115825
- Eps15 (EGFR pathway substrate 15): located in, IDA (part of pigmented ciliary epithelial cell; part of pigmented retinal epithelium) PMID:20427320; IEA
- Fcho1 (FCH domain only 1): is active in, IBA; ISO | located in, ISO; IEA
- Fcho2 (FCH domain only 2): is active in, IDA (part of plasma membrane) PMID:20448150; IBA | located in, IDA PMID:21762413; ISO; IEA
- Fchsd2 (FCH and double SH3 domains 2): colocalizes with, ISS; IEA; ISO | located in, IEA
- Gas7 (growth arrest specific 7): is active in, IBA
- Hip1r (huntingtin interacting protein 1 related): located in, IDA PMID:10613908; IDA PMID:11564758
- Inpp5f (inositol polyphosphate-5-phosphatase F): colocalizes with, IEA; ISO | located in, IEA
- Itsn1 (intersectin 1 (SH3 domain protein 1A)): colocalizes with, ISO | located in, IDA PMID:26437238; IEA; ISO
- Lrp2 (low density lipoprotein receptor-related protein 2): located in, IDA (part of endodermal cell; part of primitive endoderm) PMID:15616221
- Necap1 (NECAP endocytosis associated 1): located in, IDA PMID:14555962
- Numb (NUMB endocytic adaptor protein): located in, IDA PMID:26437238
- Picalm (phosphatidylinositol binding clathrin assembly protein): is active in, IBA | located in, IDA PMID:12832620; ISS; IEA; ISO
- Slc2a4 (solute carrier family 2 (facilitated glucose transporter), member 4): located in, ISO; IEA
- Snap91 (synaptosomal-associated protein 91): is active in, IBA | located in, IEA
- Ston1 (stonin 1): located in, IDA PMID:26437238
- Tfap2a (transcription factor AP-2, alpha): located in, IDA PMID:26437238
- Tfrc (transferrin receptor): located in, IDA (part of fibroblast) PMID:18434600; IEA; ISO
- Trf (transferrin): located in, IDA (part of pigmented ciliary epithelial cell; part of pigmented retinal epithelium) PMID:20427320; IEA; ISO

Genes annotated directly: located in, IEA (15):
- Ap1g1 (adaptor protein complex AP-1, gamma 1 subunit)
- Ap1s1 (adaptor protein complex AP-1, sigma 1)
- Ap1s2 (adaptor-related protein complex 1, sigma 2 subunit)
- Ap1s3 (adaptor-related protein complex AP-1, sigma 3)
- App (amyloid beta precursor protein)
- Arrb1 (arrestin, beta 1)
- Arrb2 (arrestin, beta 2)
- Atat1 (alpha tubulin acetyltransferase 1)
- Cemip (cell migration inducing protein, hyaluronan binding)
- Epn1 (epsin 1)
- Fnbp1 (formin binding protein 1)
- Myo6 (myosin VI)
- Ocrl (OCRL, inositol polyphosphate-5-phosphatase)
- Sh3bp4 (SH3-domain binding protein 4)
- Vldlr (very low density lipoprotein receptor)

Genes annotated directly: located in, ISS; IEA; ISO (6):
Ackr3, Cttn, Dgkd, Dnm1, Snx9, Sphk1

Genes annotated directly: located in, IEA; ISO (8):
- Rab35 (RAB35, member RAS oncogene family)
- Reps1 (RalBP1 associated Eps domain containing protein)
- Hspd1 (heat shock protein 1 (chaperonin))
- Sgip1 (SH3-domain GRB2-like (endophilin) interacting protein 1)
- Ldlr (low density lipoprotein receptor)
- Tnk2 (tyrosine kinase, non-receptor, 2)
- Sort1 (sortilin 1)
- Sele (selectin, endothelial cell)

Genes annotated directly: located in, ISO (4):
Bcl2l1, Clta, Ap2m1, Cdhr5

Further genes annotated to more specific terms (11):
Ap2a1 Ap2a2 Ap2b1 Ap2s1 Btbd8 Cltb Eps15l1 Slc18a3 Ston2 Synj1 Tbc1d5
